Organism: Homo sapiens
Source: Harmonizome dataset GO Biological Process Annotations 2023
Set type: biological process
Association: gene-biological process associations from curated gene annotations
Measurement: association by literature curation

Genes (20):
- ADD2 (adducin 2)
- CX3CR1 (C-X3-C motif chemokine receptor 1)
- GCNT1 (glucosaminyl (N-acetyl) transferase 1)
- GOLPH3 (golgi phosphoprotein 3)
- ITGA4 (integrin subunit alpha 4)
- ITGB1 (integrin subunit beta 1)
- ITGB7 (integrin subunit beta 7)
- JAM2 (junctional adhesion molecule 2)
- LRG1 (leucine rich alpha-2-glycoprotein 1)
- MADCAM1 (mucosal vascular addressin cell adhesion molecule 1)
- PODXL2 (podocalyxin like 2)
- ROCK1 (Rho associated coiled-coil containing protein kinase 1)
- SELE (selectin E)
- SELL (selectin L)
- SELP (selectin P)
- SELPLG (selectin P ligand)
- SLC39A8 (solute carrier family 39 member 8)
- SPN (sialophorin)
- TNF (tumor necrosis factor)
- VCAM1 (vascular cell adhesion molecule 1)

Gene set: leukocyte adhesion to vascular endothelial cell
Link: http://amigo.geneontology.org/amigo/term/GO_0061756
